Organism: Mus musculus
Source: NCI-Nature Pathway Interaction Database, Enrichment Map gene sets
Note: members projected from human orthologs

Genes (11):
Lamc2, Lamb1, Lama2, Lama3, Lamb3, Lamb2, Lama5, Itga6, Lama1, Lamc1, Itgb4

Pathway: Alpha6 beta4 integrin-ligand interactions
